Human adenovirus 36 E4 ORF1
Homo sapiens, Enrichr library Virus-Host PPI P-HIPSTer 2020

Set type: human proteins that interact, or are predicted to interact, with a virus or viral protein
Resource: http://phipster.org/

Genes (47):
ESR1, UBC, ITGA4, STAT1, KIR3DS1, GRB2, YWHAE, BAG3, ATM, HNRNPA3, B2M, TP53, YWHAG, ARHGEF4, YWHAB, CUL3, YWHAQ, CTNNB1, YWHAH, NPM1, BRCA1, LILRB1, SFN, EP300, CUL1,
CD8A, TRIM28, EGFR, RAD23B, ARRB2, ELAVL1, SUMO2, YWHAZ, CSNK2A1, PFAS, SQSTM1, SRC, LILRB2, ERVK-9, DUT, APP, VCAM1, PSMD4, FN1, STAT3, SIRT1, SUMO1
